Organism: Homo sapiens
Source: Gene Ontology annotations
Aspect: biological process
Evidence codes: IBA biological aspect of ancestor; IDA direct assay; IEA electronic annotation

Genes annotated directly (4):
- AGXT2 (alanine--glyoxylate aminotransferase 2): involved in, IDA PMID:20018850; IBA
- GPT (glutamic--pyruvic transaminase): involved in, IEA
- GPT2 (glutamic--pyruvic transaminase 2): involved in, IEA
- AGXT (alanine--glyoxylate aminotransferase): involved in, IDA PMID:17696873; IDA PMID:18492492; IDA PMID:22198249

GO term: L-alanine catabolic process
The chemical reactions and pathways resulting in the breakdown of L-alanine.
Identifier: GO:0042853
Synonyms: L-alanine breakdown; L-alanine catabolism; L-alanine degradation
Parent terms: is a amino acid catabolic process; is a proteinogenic amino acid catabolic process
